mdr2
Homo sapiens, Harmonizome dataset GeneRIF Biological Term Annotations

Set type: biological term
Association: gene-biological term associations from literature-supported statements describing functions of genes
Measurement: association by literature curation

Genes (7):
- ABCB1 (ATP binding cassette subfamily B member 1)
- ABCB11 (ATP binding cassette subfamily B member 11)
- ABCB4 (ATP binding cassette subfamily B member 4)
- ABCG5 (ATP binding cassette subfamily G member 5)
- ABCG8 (ATP binding cassette subfamily G member 8)
- CTTN (cortactin)
- HAX1 (HCLS1 associated protein X-1)
